Disease: Kidney Calculi
Species: Rattus norvegicus
Database: Rat Genome Database disease ontology annotations
Description: Stones in the KIDNEY, usually formed in the urine-collecting area of the kidney (KIDNEY PELVIS). Their sizes vary and most contains CALCIUM OXALATE.
Identifier: DOID:9002315
Synonyms: kidney calculus; Kidney Stone; Kidney Stones; Nephrolith; Renal Calculi; renal calculus
Parent terms: is a calcium oxalate nephrolithiasis; is a Urinary Calculi
Evidence codes: IDA direct assay; IEP expression pattern; ISO sequence orthology

Genes annotated directly (29):
- Slc25a25 (solute carrier family 25 member 25): ISO from ClinVar
- Ca2 (carbonic anhydrase 2): IEP PMID:10977795
- Sod1 (superoxide dismutase 1): ISO from CTD PMID:24360074
- Trpm7 (transient receptor potential cation channel, subfamily M, member 7): ISO from CTD PMID:24291744
- Hoga1 (4-hydroxy-2-oxoglutarate aldolase 1): ISO from ClinVar PMID:21896830
- Ifng (interferon gamma): ISO PMID:21514417
- Pomc (proopiomelanocortin): ISO from CTD PMID:1324751
- Cat (catalase): ISO from CTD PMID:24360074
- Cldn14 (claudin 14): ISO from CTD PMID:19561606
- Abcc6 (ATP binding cassette subfamily C member 6): ISO from ClinVar PMID:10811882
- Cd44 (CD44 molecule): IEP PMID:16850024
- Ephb4 (EPH receptor B4): ISO from ClinVar PMID:25741868
- Bglap (bone gamma-carboxyglutamate protein): ISO PMID:12674322
- Gstp1 (glutathione S-transferase pi 1): ISO from CTD PMID:24360074
- Slc3a1 (solute carrier family 3 member 1): ISO from ClinVar PMID:18947684
- Agxt (alanine--glyoxylate aminotransferase): ISO from ClinVar PMID:10541294
- Slc34a3 (solute carrier family 34 member 3): ISO from ClinVar PMID:16358214
- Adamts2 (ADAM metallopeptidase with thrombospondin type 1 motif, 2): ISO from ClinVar PMID:25741868
- Kcnj1 (potassium inwardly-rectifying channel, subfamily J, member 1): ISO from ClinVar PMID:10611379
- Atrx (ATRX, chromatin remodeler): ISO from ClinVar PMID:10632111
- Slc34a1 (solute carrier family 34 member 1): ISO from ClinVar PMID:16199547
- F2 (coagulation factor II, thrombin): susceptibility, ISO PMID:21067798
- Col4a4 (collagen type IV alpha 4 chain): ISO from ClinVar PMID:12028435
- Mgp (matrix Gla protein): IDA PMID:10460895
- Col2a1 (collagen type II alpha 1 chain): ISO from ClinVar PMID:15895462
- Clcn5 (Cl-/H+ antiporter 5): ISO from ClinVar PMID:24081861
- Aire (autoimmune regulator): ISO from ClinVar PMID:25741868
- Mpo (myeloperoxidase): ISO PMID:18022927
- Spp1 (secreted phosphoprotein 1): IEP PMID:21378157; ISO from CTD PMID:10890885; ISO PMID:15954903; 1 more
